Factor: KLF5 (KLF transcription factor 5) (part 5 of 7)
Species: Homo sapiens
Database: GTRD 20.06
Method: at least one ChIP-seq meta-cluster of the factor in the promoter, -1000 to +100 bp from the transcription start site

Bound genes, continued:
LINC03235, LINGO1, LINGO1-AS2, LINS1, LIPA, LIPE, LIPG, LIPH, LIPT1, LIPT2, LIPT2-AS1, LITAF, LITATS1, LIX1L, LIX1L-AS1, LLGL1, LLGL2, LLPH, LLPH-DT, LMAN1, LMAN1L, LMAN2, LMAN2L, LMBR1, LMBR1L,
LMBRD1, LMBRD2, LMCD1, LMF1, LMF2, LMLN, LMNA, LMNB1, LMNB1-DT, LMNB2, LMNTD1, LMNTD2, LMO1, LMO2, LMO4, LMO7, LMO7-AS1, LMTK1, LMTK2, LMTK3, LMX1B, LMX1B-DT, LNC-LBCS, LNCARSR, LNCATV,
LNCMB2, LNCOC1, LNP1, LNPEP, LNPK, LNX1, LNX1-AS2, LNX2, LOC100128079, LOC100128770, LOC100129589, LOC100130612, LOC100131496, LOC100287290, LOC100287808, LOC100288637, LOC100289206, LOC100289230, LOC100420066, LOC100421259, LOC100421622, LOC100422399, LOC100505942, LOC100506235, LOC100506405,
LOC100507053, LOC100507250, LOC100533631, LOC100652758, LOC100996437, LOC100996660, LOC101926907, LOC101926964, LOC101927143, LOC101927259, LOC101927344, LOC101927377, LOC101927413, LOC101927495, LOC101927557, LOC101927572, LOC101927588, LOC101927609, LOC101927687, LOC101927702, LOC101927727, LOC101927793, LOC101927896, LOC101927993, LOC101928008,
LOC101928053, LOC101928266, LOC101928389, LOC101928450, LOC101928596, LOC101928622, LOC101928782, LOC101928796, LOC101928844, LOC101928893, LOC101928924, LOC101928965, LOC101928994, LOC101929106, LOC101929269, LOC101929270, LOC101929408, LOC101929494, LOC101929536, LOC101929566, LOC101929609, LOC101929657, LOC101929698, LOC101929718, LOC102546299,
LOC102723324, LOC102723834, LOC102723838, LOC102724023, LOC102724087, LOC102724159, LOC102724220, LOC105274304, LOC105369147, LOC105369167, LOC105369728, LOC105369885, LOC105370024, LOC105370047, LOC105370103, LOC105370489, LOC105370532, LOC105370777, LOC105370792, LOC105370906, LOC105370921, LOC105370947, LOC105370969, LOC105371006, LOC105371062,
LOC105371083, LOC105371240, LOC105371335, LOC105371712, LOC105371773, LOC105371899, LOC105372165, LOC105372244, LOC105372295, LOC105372430, LOC105372435, LOC105372480, LOC105372705, LOC105372710, LOC105372725, LOC105372988, LOC105373496, LOC105373888, LOC105373974, LOC105374041, LOC105374308, LOC105374655, LOC105374971, LOC105375303, LOC105376060,
LOC105376805, LOC105376892, LOC105376944, LOC105377134, LOC105377329, LOC105378482, LOC105378933, LOC105379030, LOC105379109, LOC107983981, LOC107984010, LOC107984399, LOC107984574, LOC107984643, LOC107984948, LOC107985020, LOC107985532, LOC107985535, LOC107985579, LOC107985792, LOC107986277, LOC107986768, LOC112267969, LOC112268173, LOC112268270,
LOC112268411, LOC115308161, LOC122526780, LOC124900193, LOC124900217, LOC124900224, LOC124900256, LOC124900270, LOC124900275, LOC124900316, LOC124900329, LOC124900339, LOC124900372, LOC124900375, LOC124900409, LOC124900414, LOC124900430, LOC124900476, LOC124900637, LOC124901197, LOC124901355, LOC124901405, LOC124901525, LOC124901582, LOC124901619,
LOC124901990, LOC124902013, LOC124902062, LOC124902076, LOC124902108, LOC124902280, LOC124902453, LOC124902629, LOC124902769, LOC124902847, LOC124902860, LOC124902923, LOC124903031, LOC124903398, LOC124903523, LOC124903629, LOC124903667, LOC124903670, LOC124903852, LOC124903931, LOC124903956, LOC124904039, LOC124904048, LOC124904154, LOC124904332,
LOC124904411, LOC124904522, LOC124904535, LOC124904542, LOC124904544, LOC124904546, LOC124904634, LOC124904642, LOC124904695, LOC124904795, LOC124904890, LOC124904917, LOC124905013, LOC124905068, LOC124905119, LOC124905134, LOC124905170, LOC124906209, LOC124906712, LOC124906892, LOC124907760, LOC124907890, LOC124909376, LOC127814295, LOC283299,
LOC284788, LOC388282, LOC389602, LOC390332, LOC400622, LOC401442, LOC442497, LOC613206, LOC645967, LOC646012, LOC646548, LOC730098, LOC93429, LOH12CR2, LONP1, LONP2, LONRF1, LONRF3, LOX, LOXL1, LOXL1-AS1, LOXL2, LOXL3, LPAR1, LPAR2,
LPAR3, LPAR5, LPCAT1, LPCAT2, LPCAT3, LPCAT4, LPGAT1, LPGAT1-AS1, LPIN1, LPIN2, LPIN3, LPP, LPP-AS2, LPXN, LRAT, LRATD1, LRATD2, LRBA, LRCH1, LRCH3, LRCH4, LRFN3, LRFN4, LRG1, LRGUK,
LRIF1, LRIG1, LRIG2, LRIG2-DT, LRIG3, LRIG3-DT, LRMDA, LRP1, LRP10, LRP11, LRP11-AS1, LRP12, LRP1B, LRP2, LRP2BP, LRP3, LRP4, LRP4-AS1, LRP5, LRP5L, LRP6, LRP8, LRPAP1, LRPPRC, LRR1,
LRRC1, LRRC10B, LRRC14, LRRC14B, LRRC20, LRRC23, LRRC24, LRRC26, LRRC27, LRRC28, LRRC3, LRRC3-DT, LRRC32, LRRC32-AS1, LRRC34, LRRC36, LRRC37A11P, LRRC37A17P, LRRC37A3, LRRC37A5P, LRRC37B, LRRC38, LRRC4, LRRC40, LRRC41,
LRRC42, LRRC45, LRRC46, LRRC47, LRRC49, LRRC51, LRRC56, LRRC57, LRRC58, LRRC59, LRRC61, LRRC63, LRRC71, LRRC73, LRRC74B, LRRC75A, LRRC75B, LRRC78P, LRRC8A, LRRC8B, LRRC8C, LRRC8C-DT, LRRC8D, LRRC8E, LRRCC1,
LRRD1, LRRFIP1, LRRFIP2, LRRIQ3, LRRK1, LRRN1, LRRN2, LRRTM4, LRSAM1, LRWD1, LSG1, LSM1, LSM11, LSM12, LSM14A, LSM14B, LSM2, LSM2P1, LSM3, LSM4, LSM5, LSM6, LSM7, LSM8, LSP1,
LSR, LSS, LTA4H, LTAP1, LTB4R2, LTBP1, LTBP2, LTBP3, LTBP4, LTBR, LTC4S, LTK, LTN1, LTO1, LTV1, LUARIS, LUC7L, LUC7L2, LUC7L3, LUCAT1, LURAP1, LURAP1L-AS1, LUZP1, LXN, LY6D,
LY6G6D, LY6K, LY6S-AS1, LY75, LY75-CD302, LYAR, LYL1, LYN, LYNX1, LYPD1, LYPD3, LYPD5, LYPD6, LYPD6B, LYPLA1, LYPLA2, LYPLAL1, LYPLAL1-DT, LYRM1, LYRM2, LYRM4, LYRM7, LYRM9, LYSET, LYSMD1,
LYSMD2, LYSMD3, LYSMD4, LYST, LYZ, LZIC, LZTFL1, LZTR1, LZTS1, LZTS2, LZTS3, M6PR, MAB21L4, MACC1, MACF1, MACIR, MACO1, MACROD1, MACROD2, MACROH2A1, MACROH2A2, MAD1L1, MAD2L1, MAD2L1BP, MAD2L2,
MADCAM1, MADD, MADD-AS1, MAEA, MAEL, MAF, MAF1, MAFA, MAFB, MAFF, MAFG, MAFK, MAFTRR, MAG, MAGEA11, MAGED1, MAGED2, MAGEF1, MAGEH1, MAGI1, MAGI1-IT1, MAGI2, MAGI2-AS3, MAGI3, MAGIX,
MAGOH, MAGOH-DT, MAGOHB, MAGT1, MAIP1, MAK, MAK16, MAL2, MALAT1, MALL, MALRD1, MALSU1, MALT1, MAMDC4, MAML1, MAML2, MAML3, MAMSTR, MAN1A1, MAN1A2, MAN1B1, MAN1B1-DT, MAN1C1, MAN2A1, MAN2A2,
MAN2B1, MAN2B2, MAN2C1, MANBA, MANBAL, MANEA, MANEA-DT, MANEAL, MANF, MANSC1, MAOA, MAOB, MAP1A, MAP1B, MAP1LC3A, MAP1LC3B, MAP1LC3B2, MAP1S, MAP2, MAP2K1, MAP2K2, MAP2K3, MAP2K4, MAP2K5, MAP2K5-DT,
MAP2K6, MAP2K7, MAP3K1, MAP3K10, MAP3K11, MAP3K12, MAP3K13, MAP3K14, MAP3K15, MAP3K2, MAP3K2-DT, MAP3K20, MAP3K21, MAP3K3, MAP3K4, MAP3K4-AS1, MAP3K5, MAP3K6, MAP3K7, MAP3K8, MAP3K9, MAP3K9-DT, MAP4, MAP4K1, MAP4K1-AS1,
MAP4K2, MAP4K3, MAP4K3-DT, MAP4K4, MAP4K5, MAP6, MAP6D1, MAP7, MAP7-AS1, MAP7D1, MAP7D3, MAPDA, MAPK1, MAPK10, MAPK11, MAPK12, MAPK13, MAPK14, MAPK15, MAPK1IP1L, MAPK3, MAPK4, MAPK6, MAPK6-DT, MAPK7,
MAPK8, MAPK8IP1, MAPK8IP2, MAPK8IP3, MAPK9, MAPK9-DT, MAPKAP1, MAPKAPK2, MAPKAPK3, MAPKAPK5, MAPKAPK5-AS1, MAPKBP1, MAPRE1, MAPRE2, MAPRE3, MAPT, MAPT-IT1, MARCHF10, MARCHF10-DT, MARCHF2, MARCHF3, MARCHF4, MARCHF5, MARCHF6, MARCHF6-DT,
MARCHF7, MARCHF8, MARCHF9, MARCKS, MARCKSL1, MARCOL, MARF1, MARK1, MARK2, MARK3, MARK4, MARS1, MARS2, MARVELD1, MARVELD2, MARVELD3, MASP1, MAST1, MAST2, MAST3, MAST4, MASTL, MAT1A, MAT2A, MAT2B,
MATCAP1, MATCAP2, MATK, MATN1, MATN1-AS1, MATN2, MATN3, MATR3, MAU2, MAVS, MAX, MAZ, MB, MB21D2, MBD1, MBD2, MBD3, MBD3L1, MBD4, MBD5, MBD6, MBIP, MBL1P, MBLAC1, MBLAC2,
MBNL1, MBNL1-AS1, MBNL3, MBOAT1, MBOAT2, MBOAT7, MBP, MBTD1, MBTPS1, MBTPS2, MC5R, MCAM, MCAT, MCC, MCCC1, MCCC2, MCEE, MCF2L, MCF2L2, MCFD2, MCIDAS, MCL1, MCM10, MCM2, MCM3,
MCM3AP, MCM3AP-AS1, MCM4, MCM5, MCM6, MCM7, MCM8, MCM8-AS1, MCM9, MCMBP, MCMDC2, MCOLN1, MCOLN2, MCOLN3, MCPH1, MCPH1-DT, MCRIP1, MCRIP2, MCRS1, MCTP1, MCTP2, MCTS1, MCTS2, MCU, MCUB,
MCUR1, MDC1, MDFI, MDFIC, MDGA1, MDH1, MDH1B, MDH2, MDK, MDM2, MDM4, MDN1, MDP1, ME1, ME2, ME3, MEA1, MEAF6, MEAK7, MECOM, MECP2, MECR, MED1, MED10, MED11,
MED12, MED12L, MED13, MED13L, MED14, MED15, MED16, MED17, MED18, MED19, MED20, MED21, MED22, MED23, MED24, MED25, MED26, MED28, MED28-DT, MED29, MED30, MED31, MED4, MED6, MED7,
MED8, MED9, MEF2A, MEF2C, MEF2C-AS1, MEF2C-AS2, MEF2D, MEGF10, MEGF11, MEGF6, MEGF8, MEGF9, MEIG1, MEIOB, MEIOC, MEIS1, MEIS2, MEIS3, MELK, MELTF, MELTF-AS1, MEMO1, MEMO1P4, MEN1, MEOX1,
MEPCE, MERTK, MESD, MESP1, MEST, MET, METAP1, METAP1D, METAP2, Metazoa_SRP, METRN, METRNL, METTL1, METTL13, METTL14-DT, METTL15, METTL16, METTL17, METTL18, METTL21A, METTL22, METTL23, METTL24, METTL25, METTL25B,
METTL26, METTL27, METTL2A, METTL2B, METTL3, METTL4, METTL5, METTL6, METTL8, METTL9, MEX3A, MEX3B, MEX3C, MEX3D, MFAP3, MFAP4, MFAP5, MFF, MFF-DT, MFGE8, MFHAS1, MFN1, MFN2, MFNG, MFSD1,
MFSD11, MFSD12, MFSD2A, MFSD2B, MFSD6, MFSD6L, MFSD8, MGA, MGAT1, MGAT2, MGAT3, MGAT4A, MGAT4B, MGAT5, MGAT5B, MGC16275, MGLL, MGME1, MGMT, MGP, MGRN1, MGST1, MGST2, MGST3, MHENCR,
MIA2, MIA2-AS1, MIA3, MIAT, MIATNB, MIB1, MIB2, MICA, MICAL1, MICAL2, MICAL3, MICALL1, MICALL2, MICB, MICOS10, MICOS10-DT, MICOS13, MICU1, MICU2, MID1, MID1IP1, MID2, MIDEAS, MIDN, MIEF1,
MIEF2, MIEN1, MIER1, MIER2, MIER3, MIF, MIF4GD, MIF4GD-DT, MIGA1, MIGA2, MIIP, MILIP, MIMS1, MIMS2, MINAR1, MINCR, MINDY1, MINDY2, MINDY2-DT, MINDY3, MINDY4, MINK1, MINPP1, MIOS, MIOX,
MIPEP, MIPEPP3, MIPOL1, MIR100HG, MIR1225, MIR1226, MIR1249, MIR1250, MIR1258, MIR1289-1, MIR1293, MIR1302-3, MIR130AHG, MIR132, MIR135B, MIR137HG, MIR141, MIR142HG, MIR150, MIR152, MIR153-1, MIR1538, MIR155HG, MIR17HG, MIR181A2HG,
MIR183, MIR185, MIR191, MIR1915, MIR1915HG, MIR193A, MIR193B, MIR193BHG, MIR194-2HG, MIR200A, MIR200B, MIR200C, MIR200CHG, MIR203A, MIR203B, MIR205HG, MIR210, MIR210HG, MIR2113HG, MIR2117HG, MIR212, MIR222, MIR2276, MIR22HG, MIR298,
MIR301B, MIR30A, MIR3124, MIR3131, MIR3142HG, MIR3143, MIR3147, MIR3147HG, MIR3153, MIR3165, MIR3173, MIR3178, MIR3180-4, MIR3180-5, MIR3181, MIR3188, MIR3189, MIR3190, MIR3193, MIR3195, MIR3196, MIR3199-2, MIR31HG, MIR320A, MIR33A,
MIR345, MIR3613, MIR3621, MIR3646, MIR3649, MIR3659HG, MIR3663, MIR3665, MIR3666, MIR3667HG, MIR3678, MIR375, MIR378A, MIR378D2HG, MIR3912, MIR3913-1, MIR3928, MIR3934, MIR3936HG, MIR3939, MIR3945HG, MIR4254, MIR4258, MIR4259, MIR4273,
MIR4279, MIR4285, MIR4289, MIR4300HG, MIR4425, MIR4428, MIR4432HG, MIR4449, MIR4453HG, MIR4456, MIR4458HG, MIR4466, MIR4470, MIR4479, MIR4482, MIR4487, MIR4488, MIR4490, MIR4492, MIR449C, MIR4500HG, MIR4503, MIR4505, MIR4507, MIR4512,
MIR4513, MIR4515, MIR4519, MIR4520-2, MIR4521, MIR4522, MIR4525, MIR4526, MIR4530, MIR4531, MIR4536-1, MIR4537, MIR4538, MIR4539, MIR4632, MIR4634, MIR4638, MIR4645, MIR4648, MIR4664, MIR4665, MIR4669, MIR4672, MIR4673, MIR4674,
MIR4708, MIR4710, MIR4713HG, MIR4716, MIR4726, MIR4727, MIR4733, MIR4733HG, MIR4734, MIR4736, MIR4739, MIR4740, MIR4754, MIR4757, MIR4767, MIR4783, MIR4787, MIR4799, MIR4999, MIR5087, MIR5093, MIR5188, MIR5189, MIR548AJ1, MIR548AL,
MIR548AU, MIR548AW, MIR549A, MIR550A1, MIR550A2, MIR550B1, MIR5582, MIR5587, MIR5588, MIR5684, MIR5689HG, MIR5695, MIR5696, MIR5699, MIR5700, MIR5708, MIR574, MIR575, MIR5787, MIR584, MIR596, MIR6068, MIR6070, MIR6075, MIR6077,
MIR608, MIR6080, MIR6081, MIR6089, MIR6090, MIR6124, MIR615, MIR616, MIR624, MIR635, MIR638, MIR6508, MIR6512, MIR6719, MIR6720, MIR6737, MIR6744, MIR6753, MIR6781, MIR6782, MIR6790, MIR6821, MIR6853, MIR6892, MIR7-3,
MIR7-3HG, MIR7153, MIR7155, MIR759, MIR760, MIR762HG, MIR766, MIR770, MIR7845, MIR7849, MIR7974, MIR8059, MIR9-1HG, MIR9-3HG, MIR924HG, MIR933, MIR99AHG, MIRLET7I, MIRLET7IHG, MIS12, MIS18A, MIS18BP1, MISFA, MISO1, MISP,
MISP3, MITD1, MITF, MIX23, MIXL1, MKI67, MKKS, MKLN1, MKLN1-AS, MKNK1, MKNK2, MKRN1, MKRN2, MKRN2OS, MKRN3, MKS1, MKX, MLC1, MLEC, MLF1, MLF1-DT, MLF2, MLH1, MLKL, MLLT1,
MLLT10, MLLT3, MLLT6, MLPH, MLST8, MLX, MLXIP, MLXIPL, MLYCD, MMAB, MMACHC, MMADHC, MMD, MME, MMEL1, MMEL1-AS1, MMGT1, MMP11, MMP14, MMP15, MMP16, MMP24OS, MMP25, MMP28, MMP9,
MMRN2, MMS19, MMS22L, MMUT, MN1, MNAT1, MND1, MNMIP1, MNS1, MNT, MNX1, MOAP1, MOB1A, MOB1B, MOB3A, MOB3B, MOB3C, MOB4, MOCOS, MOCS1, MOCS2, MOCS2-DT, MOCS3, MOGAT2, MOGAT3,
MOGS, MOK, MON1A, MON1B, MON2, MORC2, MORC3, MORC4, MORF4L1, MORF4L2, MORN1, MORN2, MORN3, MORN4, MORN5, MOSMO, MOSPD1, MOSPD2, MOSPD3, MOV10, MOV10L1, MPC1, MPC2, MPDU1, MPDU1-AS1,
MPG, MPHOSPH10, MPHOSPH10P1, MPHOSPH6, MPHOSPH8, MPHOSPH9, MPI, MPIG6B, MPLKIP, MPND, MPP1, MPP2, MPP3, MPP7, MPPE1, MPPED2, MPRIP, MPST, MPV17, MPV17L2, MPZL1, MPZL2, MPZL3, MRAP2, MRAS,
MRC2, MRE11, MREG, MRFAP1, MRFAP1L1, MRFAP1L2, MRGBP, MRGPRG-AS1, MRI1, MRM1, MRM2, MRM3, MRNIP, MRNIP-DT, MROH1, MROH6, MROH7, MROH7-TTC4, MROH8, MRPL1, MRPL10, MRPL11, MRPL12, MRPL13, MRPL14,
MRPL15, MRPL16, MRPL17, MRPL18, MRPL19, MRPL2, MRPL20, MRPL20-AS1, MRPL21, MRPL22, MRPL24, MRPL27, MRPL28, MRPL3, MRPL30, MRPL32, MRPL33, MRPL34, MRPL35, MRPL36, MRPL37, MRPL38, MRPL39, MRPL4, MRPL40,
MRPL41, MRPL42, MRPL43, MRPL44, MRPL45, MRPL46, MRPL47, MRPL48, MRPL49, MRPL50, MRPL51, MRPL52, MRPL53, MRPL54, MRPL55, MRPL57, MRPL58, MRPL9, MRPS10, MRPS11, MRPS12, MRPS14, MRPS15, MRPS16, MRPS17,
MRPS18A, MRPS18B, MRPS18C, MRPS2, MRPS21, MRPS22, MRPS23, MRPS24, MRPS25, MRPS26, MRPS27, MRPS28, MRPS30, MRPS30-DT, MRPS31, MRPS31P5, MRPS33, MRPS34, MRPS35, MRPS5, MRPS6, MRPS7, MRPS9, MRRF, MRS2,
MRTFA, MRTFB, MRTO4, MS4A1, MS4A8, MSANTD2, MSANTD2-AS1, MSANTD3, MSANTD4, MSH2, MSH3, MSH5, MSH5-SAPCD1, MSH6, MSI1, MSI2, MSL1, MSL2, MSL3, MSLN, MSMB, MSMO1, MSMP, MSRA, MSRB1,
MSRB2, MSRB3, MST1, MST1L, MST1R, MSTO1, MSX1, MSX2, MT-ATP6, MT-ATP8, MT-CO1, MT-CO2, MT-CO3, MT-CYB, MT-ND1, MT-ND2, MT-ND3, MT-ND4, MT-ND4L, MT-ND6, MT-RNR1, MT-RNR2, MT-TA, MT-TC, MT-TD,
MT-TE, MT-TF, MT-TG, MT-TH, MT-TI, MT-TK, MT-TL1, MT-TL2, MT-TM, MT-TN, MT-TP, MT-TQ, MT-TR, MT-TS1, MT-TS2, MT-TT, MT-TV, MT-TW, MT-TY, MT1A, MT1F, MT1G, MT1X, MT2A, MT3,
MTA1, MTA1-DT, MTA2, MTA3, MTAP, MTARC1, MTARC2, MTBP, MTCH1, MTCH2, MTCL1, MTCL2, MTCO1P5, MTCO3P12, MTCP1, MTDH, MTERF1, MTERF2, MTERF3, MTERF4, MTF1, MTF2, MTFMT, MTFP1, MTFR1,
MTFR1L, MTFR2, MTG1, MTG2, MTHFD1, MTHFD1L, MTHFD2, MTHFD2L, MTHFD2P7, MTHFR, MTHFS, MTHFSD, MTIF2, MTIF3, MTLN, MTM1, MTMR10, MTMR11, MTMR12, MTMR14, MTMR2, MTMR3, MTMR4, MTMR7, MTMR8,
MTMR9, MTMR9LP, MTNAP1, MTND2P32, MTND5P11, MTO1, MTOR, MTPN, MTR, MTRES1, MTREX, MTRF1, MTRF1L, MTRFR, MTRR, MTSS1, MTSS2, MTTP, MTURN, MTUS1, MTUS1-DT, MTUS2, MTX1, MTX2, MTX3,
MUC1, MUC12, MUC12-AS1, MUC15, MUC20, MUC3A, MUC4, MUC5AC, MUC5B, MUCL3, MUL1, MUS81, MUTYH, MVB12A, MVB12B, MVD, MVK, MVP, MX1, MX2, MXD1, MXD3, MXD4, MXI1, MXRA7,
MXRA8, MYADM, MYADML2, MYB, MYBBP1A, MYBL1, MYBL2, MYBPC1, MYBPC2, MYBPHL, MYC, MYCBP, MYCBP2, MYCBP2-AS1, MYCBPAP, MYCL, MYCN, MYD88, MYDGF, MYEF2, MYEOV, MYG1, MYH10, MYH14, MYH9,
MYH9-DT, MYL11, MYL12-AS1, MYL12A, MYL12B, MYL3, MYL5, MYL6, MYL6B, MYL6B-AS1, MYL9, MYLIP, MYLK, MYNN, MYO10, MYO15A, MYO15B, MYO18A, MYO18B, MYO19, MYO1A, MYO1B, MYO1B-AS1, MYO1C, MYO1D,
MYO1E, MYO1G, MYO5A, MYO5B, MYO5C, MYO6, MYO7A, MYO7B, MYO9A, MYO9A-AS1, MYO9B, MYOD1, MYOF, MYOM1, MYOM2, MYOM3, MYORG, MYPOP, MYRF, MYRIP, MYSM1, MYZAP, MZF1, MZT1, MZT2A,
MZT2B, N4BP1, N4BP2, N4BP2L1, N4BP2L2, N4BP3, NAA10, NAA15, NAA16, NAA20, NAA25, NAA30, NAA35, NAA38, NAA40, NAA50, NAA50P2, NAA60, NAA80, NAALADL1, NAALADL2, NAB1, NAB2, NABP1, NABP2,
NACA, NACA4P, NACAD, NACC1, NACC2, NADK, NADK2, NADSYN1, NAE1, NAF1, NAGA, NAGK, NAGLU, NAGPA, NAGS, NAIF1, NALT1, NAMPT, NAMPT-AS1, NANOS1, NANOS3, NANP, NANS, NAP1L1, NAP1L4,
NAPA, NAPB, NAPEPLD, NAPG, NAPRT, NAPSA, NARF, NARF-AS2, NARS1, NARS2, NASP, NAT1, NAT10, NAT14, NAT9, NATD1, NAV2, NAV2-AS4, NAXD, NAXE, NBAS, NBEA, NBEAL1, NBEAL2, NBN,
NBPF1, NBPF11, NBPF12, NBPF14, NBPF15, NBPF19, NBPF25P, NBPF3, NBPF9, NBR1, NBR2, NCALD, NCAM1, NCAM1-AS2, NCAPD2, NCAPD3, NCAPG, NCAPG2, NCAPH, NCAPH2, NCBP1, NCBP2, NCBP2AS2, NCBP2L, NCBP3,
NCDN, NCEH1, NCF4, NCF4-AS1, NCK1, NCK1-DT, NCK2, NCKAP1, NCKAP5L, NCKIPSD, NCLN, NCMAP, NCOA1, NCOA2, NCOA3, NCOA4, NCOA5, NCOA6, NCOA7, NCOR1, NCOR2, NCR3LG1, NCSTN, NDC1, NDC80,
NDE1, NDEL1, NDFIP1, NDFIP2, NDFIP2-AS1, NDNF, NDOR1, NDRG1, NDRG2, NDRG3, NDST1, NDST2, NDST3, NDUFA10, NDUFA11, NDUFA12, NDUFA13, NDUFA2, NDUFA3, NDUFA5, NDUFA6, NDUFA6-DT, NDUFA7, NDUFA8, NDUFA9,
NDUFAF1, NDUFAF2, NDUFAF3, NDUFAF4, NDUFAF5, NDUFAF6, NDUFAF7, NDUFAF8, NDUFB1, NDUFB10, NDUFB11, NDUFB2, NDUFB2-AS1, NDUFB3, NDUFB4, NDUFB5, NDUFB6, NDUFB7, NDUFB8, NDUFB9, NDUFC1, NDUFC2, NDUFC2-KCTD14, NDUFS1, NDUFS2,
NDUFS3, NDUFS4, NDUFS5, NDUFS7, NDUFS8, NDUFV1, NDUFV1-DT, NDUFV2, NDUFV2-AS1, NDUFV3, NEAT1, NEBL, NECAB1, NECAB2, NECAB3, NECAP1, NECAP2, NECTIN1, NECTIN2, NECTIN3, NECTIN4, NEDD1, NEDD4, NEDD4L, NEDD8,
NEDD8-MDP1, NEDD9, NEFL, NEFM, NEGR1, NEIL1, NEIL2, NEIL3, NEK1, NEK11, NEK2, NEK2-DT, NEK3, NEK4, NEK5, NEK6, NEK7, NEK8, NEK9, NELFA, NELFB, NELFCD, NELFE, NELL2, NEMF,
NEMP1, NEMP2, NEMP2-DT, NENF, NEO1, NEPRO-AS1, NES, NET1, NETO2, NEU1, NEU2, NEU3, NEU4, NEURL1, NEURL1-AS1, NEURL1B, NEURL2, NEURL3, NEURL4, NEUROD4, NEUROG1, NEUROG2, NEUROG3, NEXN, NF1,
NF2, NFASC, NFAT5, NFATC1, NFATC2IP, NFATC3, NFATC4, NFE2, NFE2L1, NFE2L1-DT, NFE2L2, NFE2L3, NFIA, NFIB, NFIC, NFIL3, NFIX, NFKB1, NFKB2, NFKBIA, NFKBIB, NFKBID, NFKBIE, NFKBIL1, NFKBIZ,
NFRKB, NFS1, NFU1, NFX1, NFXL1, NFYA, NFYB, NFYC, NGDN, NGEF, NGF-AS1, NGFR, NGLY1, NGRN, NHEJ1, NHERF1, NHERF2, NHERF4, NHLRC1, NHLRC2, NHLRC3, NHLRC4, NHP2, NHS, NHSL1,
NHSL3, NIBAN2, NIBAN3, NICN1, NICOL1, NID1, NIF3L1, NIFK, NIFK-AS1, NIFKP5, NIN, NINJ1, NINJ2, NINJ2-AS1, NINL, NIP7, NIPA1, NIPA2, NIPAL1, NIPAL2, NIPAL3, NIPAL4, NIPBL, NIPSNAP1, NIPSNAP2,
NIPSNAP3A, NISCH, NIT1, NIT2, NKAIN1, NKAIN2, NKAIN4, NKAP, NKAPD1, NKAPP1, NKD1, NKD2, NKILA, NKIRAS1, NKIRAS2, NKPD1, NKRF, NKTR, NKX2-1, NKX2-5, NKX2-8, NKX3-2, NKX6-1, NLE1, NLGN1,
NLGN2, NLK, NLN, NLRC5, NLRP1, NLRP12, NLRP14, NLRX1, NMB, NMBR, NMD3, NME1, NME1-NME2, NME2, NME3, NME5, NME6, NME7, NME9, NMI, NMNAT1, NMNAT2, NMNAT3, NMRAL1, NMRAL2P,
NMRK1, NMRK2, NMT1, NMT2, NMU, NNMT, NNT, NOA1, NOAZFP, NOB1, NOC2L, NOC3L, NOC4L, NOCT, NOD1, NOD2, NOG, NOL10, NOL11, NOL12, NOL3, NOL4, NOL4L, NOL4L-AS1, NOL6,
NOL7, NOL8, NOL9, NOLC1, NOM1, NOMO2, NOMO3, NONO, NOP10, NOP14, NOP16, NOP2, NOP35P1, NOP53, NOP56, NOP58, NOP9, NOPCHAP1, NORAD, NOS1AP, NOS2, NOS3, NOSIP, NOSTRIN, NOTCH1,
NOTCH2, NOTUM, NOVA1, NOVA1-DT, NOVA2, NOX4, NOX5, NOXA1, NOXO1, NPAS1, NPAS2, NPAS3, NPAT, NPC1, NPC2, NPDC1, NPEPPS, NPEPPSP1, NPHP1, NPHP3, NPHP3-ACAD11, NPHP3-AS1, NPHP4, NPHS1, NPIPB2,
NPL, NPLOC4, NPM1, NPM3, NPPC, NPR3, NPRL2, NPRL3, NPSR1, NPTN, NPTX1, NPTXR, NPW, NPY1R, NQO1, NQO1-DT, NQO2, NQO2-AS1, NR0B2, NR1D1, NR1D2, NR1H2, NR1H3, NR2C1, NR2C2,
NR2C2AP, NR2E3, NR2F1, NR2F1-AS1, NR2F2, NR2F2-AS1, NR2F6, NR3C1, NR3C2, NR4A1, NR4A2, NR4A3, NR6A1, NRAD1, NRARP, NRAS, NRAV, NRBF2, NRBP1, NRBP2, NRCAM, NRDC, NRDE2, NREP, NRF1,
NRG1, NRG4, NRGN, NRIP1, NRIP2, NRL, NRM, NRN1, NRN1L, NRP1, NRP2, NRSN2, NRSN2-AS1, NRXN2, NRXN2-AS1, NRXN3, NSA2, NSD1, NSD2, NSD3, NSDHL, NSFL1C, NSG1, NSL1, NSMCE1,
NSMCE1-DT, NSMCE2, NSMCE3, NSMCE4A, NSMF, NSRP1, NSUN2, NSUN3, NSUN4, NSUN5, NSUN6, NSUN7, NT5C, NT5C2, NT5C3A, NT5C3B, NT5DC1, NT5DC2, NT5DC3, NT5DC4, NT5E, NT5M, NTAN1, NTAN1P3, NTAQ1,
NTF3, NTF4, NTHL1, NTMT1, NTN1, NTN3, NTN4, NTNG1, NTNG2, NTPCR, NTRK1, NTRK2, NTSR1, NUAK1, NUAK2, NUB1, NUBP1, NUBP2, NUBPL, NUCB1, NUCB2, NUCKS1, NUCLEOLIN, NUDC, NUDCD1,
NUDCD2, NUDCD3, NUDT1, NUDT12, NUDT13, NUDT14, NUDT15, NUDT16, NUDT16-DT, NUDT16L1, NUDT16L2P, NUDT17, NUDT18, NUDT19, NUDT19P4, NUDT2, NUDT21, NUDT22, NUDT3, NUDT4, NUDT5, NUDT6, NUDT7, NUDT8, NUDT9,
NUF2, NUFIP1, NUFIP2, NUMA1, NUMBL, NUP107, NUP133, NUP153, NUP155, NUP160, NUP188, NUP205, NUP210, NUP214, NUP35, NUP37, NUP42, NUP43, NUP50, NUP50-DT, NUP54, NUP58, NUP62, NUP62CL, NUP85,
NUP88, NUP93, NUP93-DT, NUP98, NUPR1, NUS1, NUSAP1, NUTF2, NUTM1, NUTM2A-AS1, NUTM2B-AS1, NVL, NWD1, NXF1, NXN, NXNL2, NXPE1, NXPE2, NXPE3, NXPE4, NXPH3, NXPH4, NXT1, NXT2, NYAP1,
OAF, OARD1, OAS1, OAS2, OAS3, OASL, OASL2P, OAT, OAZ1, OAZ2, OAZ3, OBI1, OBI1-AS1, OBSCN, OBSCN-AS1, OBSL1, OCA2, OCEL1, OCIAD1, OCIAD2, OCLN, OCM, OCRL, ODAD1, ODAD3,
ODAD4, ODC1, ODF2, ODF2L, ODR4, OFD1, OGA, OGDH, OGDHL, OGFOD1, OGFOD2, OGFOD3, OGFR, OGFR-AS1, OGFRL1, OGG1, OGT, OIP5, OIP5-AS1, OLA1, OLFM1, OLFM2, OLFM3, OLFM4, OLFML2A,
OLFML3, OLIG2, OLMALINC, OLR1, OMA1, ONECUT1, ONECUT2, OOEP, OOSP1P1, OPA1, OPA3, OPLAH, OPN3, OPN5, OPRD1, OPRL1, OPRM1, OPTN, OR10AE3P, OR10S1, OR7E14P, ORAI1, ORAI3, ORC1, ORC2,
ORC3, ORC4, ORC5, ORC6, ORMDL1, ORMDL2, ORMDL3, OS9, OSBP, OSBP2, OSBPL10, OSBPL11, OSBPL1A, OSBPL3, OSBPL5, OSBPL6, OSBPL7, OSBPL8, OSBPL9, OSCAR, OSCP1, OSER1, OSER1-DT, OSGEP, OSGEPL1,
OSGEPL1-AS1, OSGIN1, OSGIN2, OSMR, OSR2, OST4, OSTC, OSTCP2, OSTF1, OSTM1, OTOP2, OTUB1, OTUB2, OTUD1, OTUD3, OTUD4, OTUD5, OTUD6B, OTUD6B-AS1, OTUD7A, OTUD7B, OTULIN, OTULIN-DT, OTULINL, OTX1,
OVCA2, OVOL1, OVOL1-AS1, OVOL2, OVOS2P, OXCT1, OXLD1, OXNAD1, OXR1, OXSM, OXSR1, OXTR, P2RX1, P2RX4, P2RX5, P2RX6, P2RY1, P2RY2, P2RY6, P3H1, P3H2, P3H2-AS1, P3H3, P3H4, P4HA1,
P4HA2, P4HA3, P4HA3-AS1, P4HB, P4HTM, PA2G4, PAAF1, PABIR1, PABIR2, PABIR3, PABPC1, PABPC1L, PABPC4, PABPC4L, PABPN1, PACC1, PACRG, PACRG-AS1, PACRGL, PACS1, PACS2, PACSIN1, PACSIN2, PACSIN3, PADI1,
PADI2, PADI4, PAF1, PAFAH1B1, PAFAH1B2, PAFAH1B2P2, PAFAH1B3, PAFAH2, PAG1, PAGR1, PAH, PAICS, PAIP1, PAIP2, PAIP2B, PAK1, PAK1IP1, PAK2, PAK3, PAK4, PALB2, PALD1, PALLD, PALM, PALM2,
PALM2AKAP2, PALM2AKAP2-AS1, PALM3, PALS1, PALS2, PAM, PAM16, PAMR1, PAN2, PAN3, PANK1, PANK1-AS1, PANK2, PANK3, PANK4, PANO1, PANX1, PANX2, PAOX, PAPLN, PAPOLA, PAPOLG, PAPSS1, PAPSS2, PAQR3,
PAQR4, PAQR5, PAQR5-DT, PAQR7, PAQR8, PAQR9, PAQR9-AS1, PARAIL, PARD3, PARD3B, PARD6A, PARD6B, PARG, PARK7, PARL, PARM1, PARN, PARP1, PARP10, PARP11, PARP12, PARP14, PARP16, PARP2, PARP3,
PARP4, PARP6, PARP8, PARP9, PARPBP, PARS2, PARVA, PARVB, PARVG, PASK, PATJ, PATL1, PATL1-DT, PATL2, PATZ1, PAWR, PAWRP1, PAX2, PAX3, PAX6, PAX8, PAX8-AS1, PAX9, PAXBP1, PAXBP1-AS1,
PAXIP1, PAXIP1-DT, PBDC1, PBK, PBLD, PBRM1, PBX1, PBX2, PBX3, PBX4, PBXIP1, PC, PCAT7, PCBD1, PCBD2, PCBP1, PCBP1-AS1, PCBP2, PCBP3, PCBP4, PCCA, PCCB, PCDH1, PCDH10, PCDH10-DT,
PCDH17, PCDH18, PCDH19, PCDH7, PCDH9, PCDHAC1, PCDHAC2, PCDHB8, PCDHGC3, PCED1A, PCF11, PCGF1, PCGF2, PCGF3, PCGF3-AS1, PCGF3-AS2, PCGF5, PCGF6, PCID2, PCIF1, PCK1, PCK2, PCLAF, PCLO, PCM1,
PCMT1, PCMTD1, PCMTD2, PCNA, PCNP, PCNT, PCNX1, PCNX2, PCNX3, PCNX4, PCNX4-DT, PCOLCE, PCOLCE-AS1, PCOLCE2, PCOTH, PCSK1N, PCSK2, PCSK4, PCSK5, PCSK6, PCSK7, PCSK9, PCTP, PCYOX1, PCYOX1L,
PCYT1A, PCYT2, PDAP1, PDCD1, PDCD10, PDCD11, PDCD2, PDCD2P1, PDCD4, PDCD5, PDCD6, PDCD6IP, PDCD7, PDCL, PDCL3, PDE11A, PDE1A, PDE1B, PDE1C, PDE2A, PDE2A-AS1, PDE3A, PDE3B, PDE4A, PDE4B,
PDE4C, PDE4D, PDE4D-AS1, PDE4DIP, PDE4DIPP6, PDE5A, PDE6B, PDE6D, PDE7A, PDE8A, PDE9A, PDF, PDGFA, PDGFA-DT, PDGFB, PDGFC, PDGFRA, PDGFRB, PDGFRL, PDHA1, PDHB, PDHX, PDIA3, PDIA4, PDIA5,
PDIA6, PDIK1L, PDK1, PDK2, PDK3, PDK4, PDLIM1, PDLIM2, PDLIM5, PDLIM7, PDP1, PDP2, PDPK1, PDPN, PDPR, PDPR2P, PDRG1, PDS5A, PDS5B, PDSS1, PDSS2, PDXDC1, PDXDC2P, PDXDC2P-NPIPB14P, PDXK,
PDXP, PDXP-DT, PDYN-AS1, PDZD11, PDZD2, PDZD4, PDZD7, PDZD8, PDZK1, PDZK1IP1, PDZRN3, PEA15, PEAK1, PEBP4-AS1, PECAM1, PECR, PEDS1, PEDS1-UBE2V1, PEF1, PEG10, PELI1, PELI2, PELI3, PELO, PELO-AS1,
PELP1, PELP1-DT, PEMT, PEPD, PER1, PER2, PER3, PERM1, PERP, PES1, PES1P1, PET100, PET117, PEX1, PEX10, PEX11A, PEX11B, PEX11G, PEX12, PEX13, PEX14, PEX16, PEX19, PEX26, PEX3,
PEX39, PEX5, PEX5L, PEX6, PEX7, PFAS, PFDN1, PFDN2, PFDN4, PFDN5, PFDN6, PFKFB2, PFKFB3, PFKFB3-AS1, PFKFB4, PFKL, PFKM, PFKP, PFN1, PFN2, PFN4, PGAM1, PGAM5, PGAP1, PGAP2,
PGAP3, PGAP4, PGAP6, PGBD1, PGBD2, PGBD4, PGBD5, PGCKA1, PGD, PGF, PGGHG, PGGT1B, PGK1, PGLS, PGLS-DT, PGM1, PGM2, PGM2L1, PGM3, PGM5, PGM5P2, PGP, PGPEP1, PGRMC1, PGRMC2,
PGS1, PHACTR3, PHACTR4, PHAF1, PHAX, PHB1, PHB2, PHC1, PHC2, PHC3, PHETA1, PHETA2, PHF1, PHF10, PHF11, PHF12, PHF13, PHF14, PHF19, PHF2, PHF20, PHF20L1, PHF21A, PHF23, PHF3,
PHF5A, PHF6, PHF7, PHF8, PHGR1, PHIP, PHKA2, PHKB, PHKG2, PHLDA1, PHLDA2, PHLDA3, PHLDB1, PHLDB2, PHLDB3, PHLPP1, PHLPP2, PHOSPHO1, PHOSPHO2, PHPT1, PHRF1, PHTF1, PHTF2, PHYH, PHYHD1,
PHYHIP, PHYHIPL, PHYKPL, PI3, PI4K2A, PI4K2B, PI4KA, PI4KB, PIANP, PIAS1, PIAS3, PIAS4, PIBF1, PICALM, PICART1, PICK1, PICSAR, PIDD1, PIERCE1, PIERCE2, PIEZO1, PIF1, PIGA, PIGB, PIGBOS1,
PIGC, PIGF, PIGG, PIGH, PIGK, PIGL, PIGM, PIGN, PIGO, PIGO-AS1, PIGP, PIGQ, PIGS, PIGT, PIGU, PIGV, PIGW, PIGX, PIGZ, PIH1D1, PIH1D2, PIK3AP1, PIK3C2A, PIK3C2B, PIK3C2G,
PIK3C3, PIK3CA, PIK3CA-DT, PIK3CB, PIK3CD, PIK3CD-AS2, PIK3IP1, PIK3R1, PIK3R2, PIK3R3, PIK3R4, PIKFYVE, PIM1, PIM2, PIM3, PIMREG, PIN1, PIN1-DT, PIN4, PINK1, PINLYP, PINX1, PIP4K2A, PIP4K2B, PIP4K2C,
PIP4P1, PIP4P2, PIP5K1A, PIP5K1B, PIP5K1C, PIP5KL1, PIPOX, PIR, PISD, PITHD1, PITPNA, PITPNA-AS1, PITPNB, PITPNC1, PITPNM1, PITPNM2, PITPNM3, PITRM1, PITX1, PITX1-AS1, PITX2, PITX3, PIWIL1, PIWIL2, PIWIL4,
PJA1, PJA2, PJVK, PKD1, PKD1-AS1, PKD1L2, PKD1P3, PKD1P6, PKD2, PKD2L2, PKDCC, PKHD1L1, PKIA, PKIB, PKIG, PKM, PKMP3, PKMYT1, PKN1, PKN2, PKN3, PKNOX1, PKNOX2, PKNOX2-DT, PKP1
